Organism: Macaca mulatta
Source: Gene Ontology annotations
Aspect: biological process
Evidence codes: IBA biological aspect of ancestor; IEA electronic annotation

Genes annotated directly (1):
- LRP1 (LDL receptor related protein 1): involved in, IBA; IEA

Genes annotated directly: involved in, IEA (5):
- CLTC (clathrin heavy chain)
- LRPAP1 (LDL receptor related protein associated protein 1)
- PICALM (phosphatidylinositol binding clathrin assembly protein)
- RAB11A (RAB11A, member RAS oncogene family)
- RAB11B (RAB11B, member RAS oncogene family)

GO term: amyloid-beta clearance by transcytosis
The process in which amyloid-beta is removed from extracellular brain regions by cell surface receptor-mediated endocytosis, followed by transcytosis across the blood-brain barrier.
Identifier: GO:0150093
Parent terms: is a transcytosis; is a amyloid-beta clearance
